GO term: triglyceride catabolic process
Species: Homo sapiens
Database: Gene Ontology annotations
Description: The chemical reactions and pathways resulting in the breakdown of a triglyceride, any triester of glycerol.
Identifier: GO:0019433
Synonyms: triacylglycerol catabolic process; triacylglycerol catabolism; triglyceride breakdown; triglyceride catabolism; triglyceride degradation
Parent terms: is a triglyceride metabolic process; is a acylglycerol catabolic process
Aspect: biological process
Evidence codes: IBA biological aspect of ancestor; IDA direct assay; IEA electronic annotation; IMP mutant phenotype; ISS sequence or structural similarity; TAS traceable author statement

Genes annotated directly (17):
- APOA5 (apolipoprotein A5): involved in, IMP PMID:15178420
- APOC3 (apolipoprotein C3): involved in, IDA PMID:11060345; IBA
- CPS1 (carbamoyl-phosphate synthase 1): involved in, IMP PMID:9711878
- FABP1 (fatty acid binding protein 1): involved in, TAS; IEA
- FABP4 (fatty acid binding protein 4): involved in, TAS; IEA
- FABP6 (fatty acid binding protein 6): involved in, TAS; IEA
- GPIHBP1 (glycosylphosphatidylinositol anchored high density lipoprotein binding protein 1): involved in, IDA PMID:30559189
- LIPC (lipase C, hepatic type): involved in, IDA PMID:182536; IDA PMID:2839510; IDA PMID:8640403; IBA
- LIPE (lipase E, hormone sensitive type): involved in, IBA; IEA
- LPL (lipoprotein lipase): involved in, IDA PMID:11342582; IDA PMID:182536; IDA PMID:2110364; IDA PMID:2340307; 6 more
- MGLL (monoglyceride lipase): involved in, IEA
- PLB1 (phospholipase B1): involved in, IEA
- PNLIPRP2 (pancreatic lipase related protein 2 (gene/pseudogene)): involved in, IDA PMID:15287741; IDA PMID:17401110; IBA; IEA
- PNPLA2 (patatin like domain 2, triacylglycerol lipase): involved in, IDA PMID:16679289; ISS; IBA; IEA
- PNPLA3 (patatin like domain 3, 1-acylglycerol-3-phosphate O-acyltransferase): involved in, IDA PMID:15364929; IDA (has input triolein) PMID:22560221; IEA; IBA
- PNPLA4 (patatin like domain 4, phospholipase and triacylglycerol lipase): involved in, TAS; IBA
- PNPLA5 (patatin like domain 5, triacylglycerol lipase): involved in, TAS; IBA

Genes annotated directly: involved in, TAS (6):
FABP12, FABP2, FABP3, FABP5, FABP7, FABP9

Genes annotated directly: involved in, IBA (5):
- LIPG (lipase G, endothelial type)
- PNLIP (pancreatic lipase)
- PNLIPRP1 (pancreatic lipase related protein 1)
- PNLIPRP3 (pancreatic lipase related protein 3)
- PNPLA1 (patatin like domain 1, omega-hydroxyceramide transacylase)

Complexes and other annotated entities (1):
- LPL-GPIHBP1 triglyceride-rich lipoprotein processing complex: involved in, IDA PMID:30559189
